sublayer 6a of CCx
Mus musculus, Enrichr library Allen Brain Atlas

Set type: genes expressed above or below the brain average in a brain structure
Resource: http://www.brain-map.org/

Up-regulated or higher (301):
Polr2f, Atf6, Limch1, Arid3b, Poll, Stmn1, Klhl21, Trak2, Apba2, Rbm18, Htatip2, Asb7, Tmem74, C9ORF16, Grm3, Ptgs1, Strbp, Wipf2, Cd34, Tyro3, Syf2, Pdap1, Scg3, Trib1, Uap1,
Clcn2, Ppara, Lefty2, KIAA1217, Snw1, Gpr176, Tanc2, Cyb5r4, Atp2a2, Krt80, Dennd5b, Mical2, Ipo5, Adgrf1, Tshr, Ppme1, Ndst3, Srebf2, Ppp6c, Nfix, Cel, Dkk3, Fabp3, Slc1a2, Fam117b,
Tbr1, Myl4, Ulk3, Atrx, Jam3, Trmt1, Tbk1, Hs3st2, Shisa5, Ephb6, St3gal5, Bmp3, Csn2, Bsn, Ybx2, Ube2k, Slc39a10, Ccn2, Chst7, Cdipt, Rnpep, Mia2, Galnt9, Krt16, Slc7a1,
Syngr1, Dennd1a, Hao2, Wdr45, Mta2, Ndufb9, Prap1, Ier5, Pim3, Spock1, Frmpd4, Nr1h4, Mybl1, Sla, Nanos3, Zfp280d, Chsy3, KIAA1107, Zfpm2, KIAA1462, Wdr1, SLCO1A2, Smpd1, Dusp7, Crkl,
Gnl2, Arhgef3, Cdh11, Vipr1, Sdk2, Or4e2, Ptp4a1, Psd3, Pi15, Hip1r, Abcb6, Brd9, Zbtb7a, Chrna2, Tbc1d24, Vhl, Stx7, Psmc2, Tle4, Fosb, Rgs11, Cfap251, Ndufc2, Lypd6, Galnt14,
Tjap1, Wnt16, Dynll1, Nptx2, Rhbdl3, Higd1c, C4ORF46, Eps15, Khdrbs3, Fam163b, Fxyd7, Rab11fip4, Nudt16, Sstr4, Adgra1, Rxfp1, Eef1d, Fcer1a, Slc25a22, Rock2, B3galt2, KIAA1045, Tmem64, Creg2, Stxbp5l,
Herc4, Ang, Ogfrl1, Phka2, Zfp661, Spry2, Ldb2, Srpx, Aldh1b1, Ppm1k, Arhgap25, Cdon, Zfp365, Rab26, Golga7, Opn1mw, Ssbp3, Igsf21, Prickle1, Spred1, Msl3, Far1, Ltk, Amigo1, Nudt4,
Tmem63c, Socs3, Ptp4a3, Slc15a4, Hivep1, Gng12, Sfxn3, Wbp2, Dedd, Eif2b5, Tubgcp2, Vamp2, Sulf2, Top2b, Dydc2, Slc8a1, Prnp, Sox8, Pak1ip1, Myo5a, Igsf9b, Bbs1, Ppid, Gins1, Mpzl3,
Maf1, Usf1, Nudt18, Pak5, Inppl1, Mbip, Slc25a42, Septin3, Osbpl10, Adam10, Txndc16, Serpini1, Cldn16, Sigirr, Grik3, Nos3, Tfr2, Phf5a, Csmd1, Alas2, Osbpl3, Fer, Stard7, Tmeff1, Septin8,
Morn1, Rell1, Col12a1, Sqle, Satb1, St6gal2, Sgtb, Psme4, Adamts18, Ccn3, Raph1, Kctd20, Nipal3, Olfm1, Cyp17a1, Chn1, Pde1a, Tox, Dusp6, Grk3, Fam131b, Map3k5, Unc13a, Doc2a, Gba2,
Ric8a, Satb2, Mars2, Kcnip3, Lactb2, Amt, Rai14, Lratd2, Brd1, Sema5b, Cacnb4, Arhgap32, Tpd52, Ndufa2, Mall, B3galt1, Bsdc1, Dip2b, Crybb2, Neurod6, Sft2d1, Ly9, Kcnh7, Hcfc2, Ankrd39,
Serinc2, Pcdha12, Cort, Cxadr, Tmem200a, Slc4a10, Cxcl12, Grm8, Usp37, Cdk13, Chst3, Dusp3, Ccn1, Rnf186, Ntaq1, Trpm5, Adra1d, Alx4, Smap1, Ppp2r2c, Zmym2, Rasal1, C8ORF46, Nr4a1, Slc49a4,
Art3

Down-regulated or lower (300):
Serping1, Gabrq, Gabrg1, Clca1, Dnlz, Renbp, Comtd1, Spon2, Gal, Gpr174, ZNF208, Ublcp1, Ccl19, Lmbr1l, Baz2b, Lrrc8e, Lrrc32, Lamb2, Dlk1, C11ORF53, Cep55, Tacr3, Dtx3l, Oas1b, Vat1,
Spg11, Dcdc2a, Nutf2, Tgif1, Tmprss11d, Rec8, Tmem207, Ccdc54, Zfp202, Nlrp5, Kifc1, Dqx1, Cd274, Hsd17b2, Slc38a4, Cav1, Ehd4, Ptpn18, Arhgap24, Prelp, Hyal3, Zfp423, Rnase6, UGT1A3, Fam199x,
Mcf2, Lyz1, Sdc4, Cripto, Cpa1, Tekt1, Fgl2, Cby3, Rasa4, Nek5, Polk, Pigv, Fzd9, Orc3, Ggn, Ankrd2, Cbln4, Gpx1, Nsun5, C16ORF92, Ptgr2, Ppox, Foxd3, Zfp521, Fam149b,
Bmp6, C6ORF165, Aktip, Ufsp1, C1ql4, Zcchc4, Lhx5, Fgb, Card9, Galm, Art4, Cmtm7, Spag1, Sparc, Irgm1, C5ar1, Cd8b1, Inpp4b, Nfkbie, Galk1, Aldh16a1, Mex3a, Ikzf1, Creb3l3, Golt1a,
Cysltr1, Dctd, Crtap, Aga, Rhbdf2, Phkb, Amy2b, Sdcbp2, MGC50722, TTC30A, Ccdc78, Sync, Cblc, Angpt1, Arrdc1, Fshb, Bub1, Isyna1, Irx1, P4ha2, Slc16a4, Rbm47, Pcdhb16, Mrps2, Stc1,
Acads, Cul7, Stat5b, Ttll3, Tbxas1, Peli3, Col11a1, Ret, Cenpq, Tnk1, Mrps12, Adh7, Tmt1b, Gmps, Phospho2, Rrad, Cela1, Prss56, Sdc2, Itih5, Abcg2, Proc, Htr3b, Ampd2, Zfp750,
Dach1, Dennd1b, Ttc12, Msn, Ccdc137, Rcan3, Gckr, Atp11c, Cep350, Pik3r4, Tmco4, Cp, C12ORF42, Timd4, Gpc5, Ephx1, C14ORF37, Fhl5, Ltbp3, Plcd4, Aqp4, Slco4a1, Slc41a3, E2f2, Haus8,
Etfa, Traf3ip3, Wdr18, Islr, Gpr171, Cideb, Ciao1, Poc5, Mmp11, Ift52, Serpind1, C1ORF53, Zdhhc20, Sack1h, Ucp2, Atp13a4, Calb2, Isl1, Cacng4, Spry1, Carns1, Ube2f, F2, Mpz, Peg10,
Rreb1, Lca5l, Itih3, Retn, Aox1, Dbi, Tmem120b, Bcl7c, Gpld1, Ece2, Clcn5, Ccl28, Hc, Foxb1, Slc29a1, Kctd9, Bcl2l12, Akap8, Slfnl1, Pctp, Slc22a8, Pla2g7, Nr2f6, Kmt5c, Crot,
Ldoc1, Lgals8, Isoc1, Adamts12, Atf3, Triobp, Tap1, Atp4a, Homer3, Caps2, Emilin2, Taf4b, Tbc1d4, Slc33a1, Zbbx, Slc22a5, Sox21, Socs6, Dmc1, Rgs1, Lpar3, Rnf222, Fign, Gja8, Rps13,
Mpped2, Slc4a4, Yars1, C19ORF47, Greb1, Mgarp, Arhgap22, Pipox, Pafah2, C3, Cdh22, Cachd1, Naga, Mepe, Fam178b, Klhl1, Abcc1, Dpy19l4, Ppcs, Cox10, Ankrd16, Ecel1, Trpc7, Tbrg4, Fasl,
Fkbp14, Pard3, Hand1, Dis3l, Adgrg3, Hlcs, Bnc1, Nod2, Acyp2, Dnajc1, Sgpp1, Cntd1, Pts, Megf11, Lama1, Itih2, Accs, Rassf8, Kif26b, Slc27a2, Dhtkd1, Sbsn, Asah2, Pappa, Rpl12
